# PMC7426400-Data Sheet 1.docx-5-ATF1 ATF1

Organism: Homo sapiens
Source: Enrichr library Rummagene transcription factors
Set type: gene sets mined from supplementary tables of open-access papers
Resource: https://rummagene.com/

Genes (12):
- CEBPD (CCAAT enhancer binding protein delta)
- E2F6 (E2F transcription factor 6)
- EZH2 (enhancer of zeste 2 polycomb repressive complex 2 subunit)
- GATA1 (GATA binding protein 1)
- IRF1 (interferon regulatory factor 1)
- MXI1 (MAX interactor 1, dimerization protein)
- NR2C2 (nuclear receptor subfamily 2 group C member 2)
- REST (RE1 silencing transcription factor)
- SPI1 (Spi-1 proto-oncogene)
- TAF1 (TATA-box binding protein associated factor 1)
- TAF1L (TATA-box binding protein associated factor 1 like)
- USF1 (upstream transcription factor 1)

Study: PMC7426400
